Disease: carpal tunnel syndrome 2
Species: Danio rerio
Database: Alliance of Genome Resources disease annotations
Description: A carpal tunnel syndrome that has material basis in heterozygous mutation in the COMP gene on chromosome 19p13.11.
Identifier: DOID:0070467
Synonyms: CTS2
Parent terms: is a autosomal dominant disease; is a carpal tunnel syndrome
Evidence codes: IEA electronic annotation

Associated genes (1):
- comp (cartilage oligomeric matrix protein): implicated via orthology, IEA based on COMP (Hsa)
